Compound: PALOSURAN
Species: Homo sapiens
Database: Probes & Drugs

Targets (9):
- ADRA2A (adrenoceptor alpha 2A): biochemical pActivity 5.99
- DRD2 (dopamine receptor D2): biochemical pActivity 6.22
- HTR2A (5-hydroxytryptamine receptor 2A): biochemical pActivity 5.8
- HTR2C (5-hydroxytryptamine receptor 2C): biochemical pActivity 6.86
- SIGMAR1 (sigma receptor chaperone 1): biochemical pActivity 5.77
- SLC6A2 (solute carrier family 6 member 2): biochemical pActivity 5.96
- SLC6A4 (solute carrier family 6 member 4): biochemical pActivity 6.0
- TMEM97 (transmembrane protein 97): biochemical pActivity 6.02
- UTS2R (urotensin 2 receptor): inhibitor, antagonist; biochemical pActivity 7.1; cellular pActivity 7.39; drug target
